Organism: Homo sapiens
Source: Harmonizome dataset HMDB Metabolites of Enzymes
Set type: metabolite
Association: protein-metabolite associations by manual literature curation
Measurement: association by literature curation

Genes (34):
- CPT2 (carnitine palmitoyltransferase 2)
- APOE (apolipoprotein E)
- MOGAT2 (monoacylglycerol O-acyltransferase 2)
- MGLL (monoglyceride lipase)
- LIPA (lipase A, lysosomal acid type)
- MTTP (microsomal triglyceride transfer protein)
- PNLIPRP2 (pancreatic lipase related protein 2 (gene/pseudogene))
- CETP (cholesteryl ester transfer protein)
- PNPLA4 (patatin like domain 4, phospholipase and triacylglycerol lipase)
- APOC3 (apolipoprotein C3)
- MOGAT3 (monoacylglycerol O-acyltransferase 3)
- CES1 (carboxylesterase 1)
- PNLIP (pancreatic lipase)
- PNLIPRP1 (pancreatic lipase related protein 1)
- DGAT1 (diacylglycerol O-acyltransferase 1)
- DGAT2 (diacylglycerol O-acyltransferase 2)
- P4HB (prolyl 4-hydroxylase subunit beta)
- LPL (lipoprotein lipase)
- PNPLA3 (patatin like domain 3, 1-acylglycerol-3-phosphate O-acyltransferase)
- SLC27A1 (solute carrier family 27 member 1)
- PLB1 (phospholipase B1)
- LIPF (lipase F, gastric type)
- APOA5 (apolipoprotein A5)
- CPT1B (carnitine palmitoyltransferase 1B)
- MOGAT1 (monoacylglycerol O-acyltransferase 1)
- CPT1A (carnitine palmitoyltransferase 1A)
- APOA1 (apolipoprotein A1)
- LIPE (lipase E, hormone sensitive type)
- CD36 (CD36 molecule (CD36 blood group))
- APOB (apolipoprotein B)
- APOA4 (apolipoprotein A4)
- CEL (carboxyl ester lipase)
- LIPG (lipase G, endothelial type)
- LIPC (lipase C, hepatic type)

Gene set: TG(18:0/20:4(5Z,8Z,11Z,14Z)/18:1(11Z))
Link: http://www.hmdb.ca/metabolites/HMDB45187
